Organism: Homo sapiens
Source: Harmonizome dataset CTD Gene-Chemical Interactions
Set type: chemical
Association: gene-chemical associations by manual literature curation
Measurement: association by literature curation

Genes (3):
ADRA1A, HTR1B, HTR2A

Gene list: GR 127935
A member of the class of benzamides obtained by formal condensation of the carboxy group of 2'-methyl-4'-(5-methyl-1,2,4-oxadiazol-3-yl)biphenyl-4-carboxylic acid and the anilino group of 4-methoxy-3-(4-methylpiperazin-1-yl)aniline. Potent and selective 5-HT1B/1D receptor antagonist (pKi values are 8.5 for both guinea pig 5-HT1D and rat 5-HT1B receptors). Displays > 100-fold selectivity over 5HT1A, 5-HT2A, 5-HT2C receptors and other receptor types. Centrally active following oral administration. (Chemical Entities of Biological Interest Ontology, CHEBI_64114)
Link: http://ctdbase.org/detail.go?type=chem&acc=C090701
